microtubule minus-end binding
Homo sapiens, Harmonizome dataset GO Molecular Function Annotations 2023

Interacting selectively and non-covalently with the minus end of a microtubule. (Gene Ontology, GO_0051011)

Link: http://amigo.geneontology.org/amigo/term/GO:0051011
Set type: molecular function
Association: gene-molecular function associations from curated gene annotations
Measurement: association by literature curation

Genes (13):
- CAMSAP1 (calmodulin regulated spectrin associated protein 1)
- CAMSAP2 (calmodulin regulated spectrin associated protein family member 2)
- CAMSAP3 (calmodulin regulated spectrin associated protein family member 3)
- CEP290 (centrosomal protein 290)
- HAUS4 (HAUS augmin like complex subunit 4)
- HAUS7 (HAUS augmin like complex subunit 7)
- MACF1 (microtubule actin crosslinking factor 1)
- NUMA1 (nuclear mitotic apparatus protein 1)
- TUBGCP2 (tubulin gamma complex component 2)
- TUBGCP3 (tubulin gamma complex component 3)
- TUBGCP4 (tubulin gamma complex component 4)
- TUBGCP5 (tubulin gamma complex component 5)
- TUBGCP6 (tubulin gamma complex component 6)
